Abi3bp
Mus musculus, miEAA, miRTarBase mature

microRNAs (7):
- mmu-miR-1955-3p
- mmu-miR-297b-3p
- mmu-miR-374c-5p
- mmu-miR-466a-3p
- mmu-miR-466d-3p
- mmu-miR-466e-3p
- mmu-miR-467g
